KIFC1
Homo sapiens, miEAA, miRTarBase mature

microRNAs (20):
hsa-let-7b-5p, hsa-miR-1224-3p, hsa-miR-1260a, hsa-miR-1260b, hsa-miR-135a-3p, hsa-miR-215-5p, hsa-miR-338-3p, hsa-miR-4422, hsa-miR-4530, hsa-miR-532-3p, hsa-miR-6784-3p, hsa-miR-6835-3p, hsa-miR-6862-3p, hsa-miR-6865-3p, hsa-miR-6871-3p, hsa-miR-766-3p, hsa-miR-7845-5p, hsa-miR-8485, hsa-miR-877-3p, hsa-miR-92a-3p
